Disease: Short Stature and Microcephaly with Genital Anomalies
Species: Rattus norvegicus
Database: Rat Genome Database disease ontology annotations
Identifier: DOID:9004567
Synonyms: CENPT-RELATED CONDITION; SSMGA
Parent terms: is a microcephaly; is a Urogenital Abnormalities; is a Dwarfism
Evidence codes: ISO sequence orthology

Genes annotated directly (1):
- Cenpt (centromere protein T): ISO from OMIM; ISO from ClinVar PMID:25741868
